Organism: Homo sapiens
Source: ChEA3 tissue library, retina
Content: genes co-expressed with the factor in samples of this tissue

Co-expressed genes (300):
HNRNPA3, TARDBP, HNRNPK, SLC25A36, ZRANB2, FNBP1L, EIF4G2, UBTD2, HNRNPA1, SPIN1, ZNF711, SRSF11, BTF3L4, TRA2A, MSL1, H3-3A, WDR82, NUDT11, RP11-242D8.2, DDX39B, HNRNPH3, CGGBP1, ZNF738, HNRNPDL, ZBTB26,
RPL22, SRSF6, HNRNPA2B1, HNRNPA0, ZNF706, WASF1, ZIC3, ZNF22, VANGL2, NPIPA7, MSANTD3-TMEFF1, LUC7L3, MBTD1, DYNC1I2, GOLGA6L9, HNRNPD, RBMX, CCNI, TSTD2, TSLIG3B, ZMAT1, RBM17, PAXBP1, CLDND1, WDR48,
ANKRD49, DCAF12, ZC2HC1A, SMARCE1, MEX3A, TMSB15B, TTC14, HDAC2, TIAL1, ZNF550, NREP, PNISR, CNOT6, ZNF146, PRPF39, SRSF5, AADAT, CPSF7, RTL5, ZSCAN9, CD24, HNRNPUL2, DCTN4, CCDC112, SUPT20H,
WSB1, ARGLU1, STMN1, ZNF251, MAP3K7, UBE2D1, RBPJ, GTF2IP4, CBX1, FAM76B, KIAA0408, EIF4A2, ZBTB5, PHC1, MAT2A, CH17-258A22.4, CYP2R1, YPEL1, RBM25, FUS, RP11-266L9.6, ZCCHC18, MEAF6, ZNF300, SMARCD1,
SCML2P2, HMGB1, PBX2, CSRNP2, PTMA, HNRNPA1L2, TIA1, RBM8A, SS18L1, CLK1, RADX, RPL7, SLC7A3, MTCYBP21, SESTD1, DCAF7, ZNF84, TRIM45, SIRT1, MED4, AHSA2P, VASH2, GTF2IP1, DPY19L3, MAP4K4,
ZBTB39, H2BW2, CCDC14, MYEF2, RP11-420K14.3, PRPF38B, ZNF117, TRMT13, HMGB3, TMEM121B, FNBP4, CCDC34, MTND6P21, ING3, RAB28P5, ANAPC4, TMEM169, BEND7, RPS3A, DMTF1, TMEM218, ZNF354A, UBE2E1, SMIM17, TEX14BP,
SPIN3, UBXN2B, MARCHF6, SFPQ, SRSF3, DNALI1, BNIP3P9, GOLGA6L4, WDR19, DNMT3B, TMSB15A, CALM2, THOC1, CDC16, SEPHS1, STX7, HNRNPH1, ZFTA, NR2C1, PNN, DDX5, XPR1, CENPVL1, RP11-141O19.1, UPF3A,
DACH2, ZC3H11A, ZNF137P, PABPN1, KHDRBS1, RAB2B, AASDHPPT, RP11-599J14.2, MARCKSL1, DDX17, PAFAH1B1, RP11-835E18.4, UBXN7, RNF38, TRAPPC13P1, TCAF1, CELF1, MICU2, ZIC2, OGT, ZNF697, FAM13B, STX16-NPEPL1, ATAT1, RBM5,
RP5-981L23.2, NAP1L1, EPX, ACIN1, ZNF202, SH3GLB1, ARK2C, MTERF2, UBP1, CCDC39, GPR173, NFYA, AC069257.6, FGFBP3, RPL6, VN1R108P, NASP, RAD21, HMGCR, CCNT2, ZIC5, NEK3, TEX21P, SYNGAP1, SRSF10,
DCX, RP11-182J1.14, RP11-57G22.1, TAF11, CBX3, TSPYL4, PAN2, NSD3, TDG, ZNF781, RNPC3, AC006449.1, AC006449.2, SF3B1, RBM4B, PCDH19, RP11-141C7.3, MMD, KIAA0753, NOVA2, SVBP, ZNF618, NAALAD2, RPAIN, IFT80,
SRP9, PHF10, ZNF627, ERI2, CCNL2, ERV3-1, ZNF154, SEZ6L, PCGF3, UHRF2, BUD13, ADAMTS18, PCDHB15, SH3YL1, METTL17, YWHAQ, TOX, C14orf39, SEPTIN3, LUC7L, CTD-2542C24.3, HMGN2P15, RP11-521C10.1, PLCG1, ZNF266,
SMARCAD1, IPO5P1, KHNYN, NHLRC3, DTX4, ZNF211, CHD4, NFYB, RSRC2, GSTA4, MAPK8, CCDC82, ZFP90, VTA1, CCNA1, HNRNPR, KLHL7, EEF1A1, NCBP2, USPL1, NBPF12, GTF3C4, ZSCAN26, EFNB2, RAF1

Transcription factor: ZNF664 (zinc finger protein 664)
